Organism: Danio rerio
Source: FishEnrichr library GO Biological Process 2018
Set type: genes annotated to a Gene Ontology biological process

Genes (11):
- ccsapb (centriole, cilia and spindle associated protein b)
- katnb1 (katanin regulatory subunit B1)
- kif18a (kinesin family member 18A)
- stmn1a (stathmin 1a)
- stmn1b (stathmin 1b)
- stmn2a (stathmin 2a)
- stmn2b (stathmin 2b)
- stmn3 (stathmin-like 3)
- stmn4 (stathmin-like 4)
- stmn4l (stathmin-like 4, like)
- stmnd1 (stathmin domain containing 1)

Set: microtubule depolymerization (GO:0007019)
